GO term: dolichyl-phosphate-mannose-protein mannosyltransferase complex
Species: Rattus norvegicus
Database: Gene Ontology annotations
Description: A complex that possesses dolichyl-phosphate-mannose-protein mannosyltransferase activity; usually includes members of the PMT1 and PMT2 protein subfamilies.
Identifier: GO:0031502
Synonyms: protein O-mannosyltransferase complex
Parent terms: is a mannosyltransferase complex; is a membrane protein complex; is a endoplasmic reticulum protein-containing complex; part of endoplasmic reticulum membrane
Aspect: cellular component
Evidence codes: IEA electronic annotation; ISO sequence orthology

Genes annotated directly (2):
- Pomt1 (protein-O-mannosyltransferase 1): part of, IEA; ISO
- Pomt2 (protein-O-mannosyltransferase 2): part of, IEA; ISO
